Gene list: cos-cells
Species: Homo sapiens
Database: Harmonizome dataset Phosphosite Textmining Biological Term Annotations
Set type: biological term
Association: protein-biological term associations by occurrence of biological term in abstracts of publications describing phosphosite on protein
Measurement: association by text-mining

Genes (644):
AANAT, ABI1, ABL1, ACACA, ACP1, ACTN1, ADAM17, ADD1, ADD2, ADRA1B, ADRB2, AFAP1, AGER, AGTR1, AGTR2, AHCYL1, AIP, AKT1, AKT2, ANKRD28, ANP32B, ANXA7, AP2B1, APBB1, APC,
APP, APPL1, AQP9, AR, ARAF, ARFIP1, ARFIP2, ARHGAP31, ARHGAP35, ARHGDIA, ARHGEF2, ARNT, ARRB2, ASAP3, ASIC1, ASIC2, ASIC3, ATF1, ATM, ATP1A1, ATP2A1, ATP2B4, ATP7B, ATXN1, ATXN3,
AURKA, AURKB, BACE1, BAD, BAIAP2, BCAR1, BCL2, BCR, BDKRB2, BLK, BMPR2, BMX, BRAF, BSN, BTK, BUB1B, C5AR1, CABLES1, CABP1, CACNA1B, CACNA1C, CACNB1, CACNB2, CACNG2, CADPS,
CAMK1, CAMK2A, CAMKK1, CAMKK2, CARD11, CASQ2, CAV1, CAV2, CBL, CBY1, CCDC88A, CCKBR, CCNL2, CD163L1, CD33, CD44, CD6, CDC25C, CDC37, CDC5L, CDC6, CDC73, CDCA5, CDH5, CDK1,
CDK16, CDK5, CDK5R1, CDK5R2, CDK9, CDKN1A, CDKN1B, CDX2, CEBPE, CERK, CERT1, CFL1, CHEK1, CHEK2, CHN2, CIITA, CLASP2, CNN1, CNN3, COL17A1, CREB1, CREBBP, CRIP2, CRK, CRKL,
CRTC2, CRY2, CRYAB, CSNK2B, CTBP1, CTNNB1, CTNND1, CTTN, CUL5, CYP17A1, CYP1A1, DAB2, DAG1, DCTN1, DCX, DDR2, DEF6, DES, DGKA, DGKD, DGKG, DGKK, DISC1, DLG1, DLG2,
DLG4, DLGAP1, DNER, DNM1, DNM1L, DOK1, DOK2, DPYSL2, DSTN, DUOX1, DUSP16, DUSP5, DUSP9, DYNC1I1, DYRK1A, DYRK2, DYRK3, EEF1A1, EEF1D, EGFR, EIF2AK2, EIF2AK3, EIF2S1, EIF5, EIF6,
ELK1, ELK3, ELMO1, EN2, ENG, EPHB1, EPHB2, EPOR, EPS15, ERBB2, ERBB3, ESR1, ESR2, ESRRA, ESRRG, ETS1, ETV6, EZH2, EZR, F2R, FBXW7, FCGR2A, FDX1, FECH, FER,
FGFR1, FGFR3, FHOD1, FKBP4, FLCN, FLT3, FOXL2, FOXO1, G3BP1, G6PC1, GAB1, GAB2, GABBR2, GABRA4, GABRB3, GAD2, GADD45GIP1, GAREM1, GATA1, GCSAM, GEM, GGA1, GGA3, GHR, GIT1,
GLI1, GLI2, GLI3, GNA15, GOLGA3, GORASP1, GRB10, GRB14, GRID2, GRIK2, GRIK5, GRIN1, GRK2, GRK6, GSK3A, GSK3B, GSTA4, GTF2I, GUCY1A1, GUCY1B1, H2AX, H3-3A, H3-3B, H3C1, HCLS1,
HDAC4, HDAC5, HDAC7, HDAC9, HDGF, HNF4A, HNRNPK, HSP90AB1, HSPA1A, HSPH1, ICAM1, IKBKB, IL16, IL2RB, IL6ST, ILK, INCA1, INCENP, INPP5D, INPPL1, INSR, IQGAP2, IRAK1, IRF7, IRS1,
IRX2, ITGAL, ITGB2, ITGB4, ITGB5, ITGB7, ITPR1, ITPR2, JAK2, JAK3, JAM2, JUN, KCNAB2, KCND2, KCNJ1, KCNJ12, KCNJ2, KCNK10, KCNK2, KCNN2, KDELR1, KDR, KIF20B, KIF23, KIT,
KSR1, KSR2, LCK, LCP2, LIFR, LIG1, LILRB2, LIMK1, LIMK2, LIPE, LMTK1, LRP1, LRRC4C, LRRK2, LTB4R, LY6G6F, LYN, MAFA, MAFB, MAGEA11, MAP1B, MAP2, MAP2K1, MAP2K2, MAP2K3,
MAP2K4, MAP2K5, MAP3K1, MAP3K3, MAP3K4, MAP3K5, MAP3K6, MAPK1, MAPK10, MAPK14, MAPK3, MAPK7, MAPK8, MAPK8IP1, MAPK9, MAPKAPK5, MAPRE3, MAPT, MARCKS, MAX, MC4R, MDM2, MED1, MEF2A, MEF2C,
MELK, MEP1B, MET, MITF, MKLN1, MMP14, MOK, MOS, MPIG6B, MSN, MTOR, MVB12A, MVB12B, MYB, MYC, MYH9, MYL12B, MYL9, MYLK, NACA, NCAM1, NCKIPSD, NCOA1, NCOA3, NECTIN2,
NEDD4L, NF2, NFAT5, NFATC1, NFATC3, NFATC4, NFKB1, NFKBIA, NHERF1, NKX2-1, NOS3, NOX5, NPHS1, NPM1, NR3C1, NR5A1, NRIP1, NRL, NSF, NTRK1, NTRK2, NTSR2, NUDC, NUMB, NUMBL,
OAZ2, OCLN, OSBPL9, OSMR, PAG1, PAK1, PAM, PARD3, PARD3B, PBK, PDE4A, PDE4B, PDE4C, PDE4D, PDPK1, PEA15, PEAR1, PECAM1, PELP1, PER1, PFKFB1, PFKFB3, PGR, PI4KB, PICK1,
PIK3AP1, PIK3C2A, PIN1, PITPNA, PITPNB, PITPNC1, PLCB3, PLCD1, PLCG1, PLCG2, PLCL1, PLD1, PLD2, PLIN1, PLK1, PLK2, PNPLA8, POLR2A, PPARA, PPARG, PPM1A, PPP1CA, PPP1R12A, PPP1R12B, PPP1R14A,
PPP1R16B, PPP1R2, PPP1R3A, PPP2CA, PRC1, PRKAA1, PRKAA2, PRKAB1, PRKACA, PRKCA, PRKCB, PRKCD, PRKCE, PRKCZ, PRKD1, PRKD2, PRKD3, PRKG1, PRKG2, PRPF19, PSEN1, PSEN2, PSTPIP1, PTEN, PTH1R,
PTK2, PTK2B, PTK6, PTPN1, PTPN11, PTPN18, PTPN2, PTPN5, PTPN6, PTPRA, PTS, PTTG1, PTTG1IP, PTTG2, PXN, RAD17, RAF1, RAG2, RAP1A, RAP1GAP2, RAPGEF1, RARA, RARG, RASGRF1, RASGRF2,
RASSF1, RB1, RCAN1, RDX, REL, RELA, REM1, REM2, RET, RFC1, RND3, ROS1, RPS6, RPS6KA1, RPS6KA3, RPS6KB1, RPTOR, RRAD, RRAS, RUNX1, RUNX2, RUNX3, RXRA, SF3B1, SGK1,
SGK3, SH2B1, SH2D3A, SH3BP2, SH3GL2, SHC1, SIK1, SIK2, SKAP1, SKAP2, SKI, SLAMF1, SLC12A1, SLC12A3, SLC18A2, SLC18A3, SLC1A1, SLC1A2, SLC29A1, SLC9A3, SLK, SMAD1, SMAD2, SMAD3, SMAD7,
SMG9, SNCA, SNCAIP, SNTA1, SOCS3, SORBS3, SOS1, SOX9, SP1, SPHK2, SPRY2, SPTBN1, SRC, SREBF1, SREBF2, SRF, SRSF1, SSB, SSH1, SSTR2, STAMBP, STAR, STAT1, STAT3, STAT5A,
STAT5B, STK11, STK17B, STK3, STK38, STK38L, STK4, STMN2, STRADA, STX17, SUDS3, SYK, SYN1, SYT4, TAOK2, TARDBP, TBC1D4, TBX2, TEC, TEK, TESK1, TFPT, TGFB1I1, TGFBR1, TIAM2,
TNFRSF1A, TNK2, TOM1L1, TP53, TP73, TRHR, TRIM28, TRIO, TRPC3, TRPC7, TRPV1, TSC1, TSC2, TUBGCP6, UGT1A10, UGT1A7, UGT2B7, UHRF1, UPF1, USF1, USO1, USP8, VAMP7, VASP, VAV1,
VAV2, VAV3, VCL, VDR, VIM, VIPAS39, WAS, WASF1, WASF2, WASL, WT1, WWTR1, XIAP, YWHAH, YWHAQ, YWHAZ, ZAP70, ZBTB16, ZC3HC1
